GO term: ryanodine receptor complex
Species: Homo sapiens
Database: Gene Ontology annotations
Description: A voltage-gated calcium-release channel complex of the sarcoplasmic or endoplasmic reticulum. It plays an important role in the excitation-contraction (E-C) coupling of muscle cells. RyR comprises a family of ryanodine receptors, widely expressed throughout the animal kingdom.
Identifier: GO:1990425
Parent terms: is a voltage-gated calcium channel complex; is a endoplasmic reticulum protein-containing complex; part of sarcoplasmic reticulum membrane
Aspect: cellular component
Evidence codes: IEA electronic annotation; IPI physical interaction; ISS sequence or structural similarity

Genes annotated directly (3):
- FKBP1A (FKBP prolyl isomerase 1A): part of, ISS
- RYR1 (ryanodine receptor 1): part of, ISS; IEA
- RYR2 (ryanodine receptor 2): part of, IPI PMID:39278969; IEA
